LMF1 (Homo sapiens): relations recorded in curated interaction databases

LMF1 interacts with A4GNT (BioGRID) [PMID 33961781]; ADAM18 (BioGRID) [PMID 33961781]; ATP1B4 (BioGRID) [PMID 26186194]; B4GALT3 (BioGRID) [PMID 26186194, 33961781]; BRINP2 (BioGRID) [PMID 33961781]; CD3D (BioGRID) [PMID 33961781]; CHRNB2 (BioGRID) [PMID 33961781]; CHRNB4 (BioGRID) [PMID 33961781]; CHST8 (BioGRID) [PMID 33961781]; CLEC2B (BioGRID) [PMID 33961781]; CLEC4E (BioGRID) [PMID 33961781]; CSN1S1 (BioGRID) [PMID 33961781]; DCT (BioGRID) [PMID 33961781]; ENPP6 (BioGRID) [PMID 26186194]; FUT9 (BioGRID) [PMID 26186194]; GCNT2 (BioGRID) [PMID 33961781]; GP5 (BioGRID) [PMID 33961781]; GP9 (BioGRID) [PMID 33961781]; HLA-C (BioGRID) [PMID 33961781]; HLA-G (BioGRID) [PMID 33961781]; HNRNPL (BioGRID) [PMID 28611215]; HS2ST1 (BioGRID) [PMID 33961781]; HTR3C (BioGRID) [PMID 26186194]; ITGB8 (IntAct/BioGRID) [PMID 26186194, 28514442, 33961781]; KLK8 (BioGRID) [PMID 26186194].
LMF1 interacts with LAT (BioGRID) [PMID 33961781]; LIPC (BioGRID) [PMID 19783858]; LPL (BioGRID) [PMID 19783858]; LYPD6 (BioGRID) [PMID 26186194]; LYZL6 (BioGRID) [PMID 33961781]; NDST3 (BioGRID) [PMID 33961781]; NUDT9 (BioGRID) [PMID 33961781]; NXPE2 (BioGRID) [PMID 33961781]; NXPH3 (BioGRID) [PMID 26186194, 33961781]; OGFOD3 (BioGRID) [PMID 26186194]; PNLIP (BioGRID) [PMID 19783858]; SERPINB11 (BioGRID) [PMID 26186194]; SEZ6 (BioGRID) [PMID 33961781]; SFTPC (BioGRID) [PMID 33961781]; SLC22A9 (BioGRID) [PMID 33961781]; SPINT2 (BioGRID) [PMID 26186194]; SPRING1 (BioGRID) [PMID 33961781]; TAFAZZIN (BioGRID) [PMID 26186194, 33961781]; TMEM30A (BioGRID) [PMID 26186194]; TMPRSS11B (BioGRID) [PMID 33961781]; TOR3A (BioGRID) [PMID 33961781]; TRAV20 (BioGRID) [PMID 33961781]; UGT1A7 (BioGRID) [PMID 33961781]; WNT4 (BioGRID) [PMID 26186194]; WNT5A (BioGRID) [PMID 33961781].